Organism: Mus musculus
Source: CellMarker 2.0
Tissue: Liver
Condition: Liver metastasis

Marker genes (3):
- Lyz2 (lysozyme 2): experiment (PMID 33398162)
- Cd68 (CD68 antigen): experiment (PMID 33398162)
- Lgal3: experiment (PMID 33398162)

Cell type: Macrophage, Liver, Liver metastasis
Cell Ontology: CL:0000235
Papers: Liver metastasis restrains immunotherapy efficacy via macrophage-mediated T cell elimination. Nature medicine 2021 (PMID 33398162)
